# 5'-3' DNA helicase activity (GO:0043139)

Organism: Homo sapiens
Source: miEAA, GO Annotations indirect mature

microRNAs (114):
hsa-miR-4638-5p, hsa-let-7i-5p, hsa-let-7f-5p, hsa-miR-6780b-5p, hsa-miR-215-5p, hsa-miR-34b-3p, hsa-miR-3157-3p, hsa-miR-6721-5p, hsa-miR-4747-3p, hsa-miR-654-5p, hsa-miR-103a-3p, hsa-miR-873-5p, hsa-miR-6729-5p, hsa-miR-765, hsa-miR-510-5p, hsa-miR-1286, hsa-miR-6512-3p, hsa-miR-877-3p, hsa-let-7d-5p, hsa-miR-2682-3p, hsa-miR-183-5p, hsa-miR-512-5p, hsa-miR-1226-3p, hsa-miR-1295a, hsa-miR-1199-3p,
hsa-miR-3173-3p, hsa-miR-3664-3p, hsa-miR-6884-5p, hsa-miR-17-5p, hsa-miR-4458, hsa-miR-98-5p, hsa-miR-3614-5p, hsa-miR-7854-3p, hsa-miR-548c-3p, hsa-miR-7160-5p, hsa-miR-7977, hsa-miR-24-3p, hsa-miR-6891-5p, hsa-miR-6720-5p, hsa-miR-490-3p, hsa-miR-7162-3p, hsa-miR-182-5p, hsa-miR-4254, hsa-miR-4768-3p, hsa-miR-3929, hsa-miR-939-3p, hsa-miR-4793-3p, hsa-miR-6893-5p, hsa-miR-4649-5p, hsa-miR-378a-5p,
hsa-miR-3178, hsa-miR-4476, hsa-miR-615-3p, hsa-miR-6888-5p, hsa-miR-665, hsa-miR-874-5p, hsa-miR-6851-5p, hsa-miR-770-5p, hsa-miR-26b-5p, hsa-let-7b-5p, hsa-miR-18a-5p, hsa-let-7e-5p, hsa-miR-661, hsa-miR-6781-3p, hsa-miR-6516-5p, hsa-miR-4284, hsa-miR-4717-3p, hsa-miR-5704, hsa-miR-508-5p, hsa-miR-3658, hsa-miR-18a-3p, hsa-miR-324-5p, hsa-let-7a-5p, hsa-miR-6741-3p, hsa-miR-6783-5p,
hsa-miR-744-5p, hsa-miR-6499-3p, hsa-miR-4649-3p, hsa-miR-541-3p, hsa-miR-7703, hsa-miR-4725-3p, hsa-miR-5196-5p, hsa-miR-766-3p, hsa-miR-4684-5p, hsa-miR-4271, hsa-miR-1281, hsa-miR-6499-5p, hsa-miR-202-3p, hsa-miR-4722-5p, hsa-miR-4533, hsa-miR-6876-5p, hsa-miR-4779, hsa-miR-4267, hsa-miR-4500, hsa-let-7c-5p, hsa-miR-4478, hsa-let-7g-5p, hsa-miR-4290, hsa-miR-455-3p, hsa-miR-4504,
hsa-miR-3613-3p, hsa-miR-192-5p, hsa-miR-18b-3p, hsa-miR-493-3p, hsa-miR-619-3p, hsa-miR-940, hsa-miR-3689d, hsa-miR-548an, hsa-miR-6500-3p, hsa-miR-6849-3p, hsa-miR-485-5p, hsa-miR-4747-5p, hsa-miR-4486, hsa-miR-6808-5p
